Organism: Homo sapiens
Source: Enrichr library Virus-Host PPI P-HIPSTer 2020
Set type: human proteins that interact, or are predicted to interact, with a virus or viral protein
Resource: http://phipster.org/

Genes (33):
ARHGEF4, BRCA1, CD8A, CSNK2A1, EGFR, ELAVL1, EZR, FN1, GRB2, GSTP1, HSPA5, MSN, PCBP2, PFAS, RAD23B, RB1, RBL1, RBL2, SQSTM1, SRC, STAT1, STAT3, SUMO1, SUMO2, TARS1,
TP53, TRIM28, TXN, UBC, UBD, VARS1, VCAM1, VHL

Set: Human papillomavirus 5 transforming protein (gene: E7)
